# WAY-626466

Organism: Homo sapiens
Source: Probes & Drugs

Targets (6):
- HPGD (15-hydroxyprostaglandin dehydrogenase): biochemical pActivity 4.5
- RORC (RAR related orphan receptor C): biochemical pActivity 4.95
- ALDH1A1 (aldehyde dehydrogenase 1 family member A1): biochemical pActivity 4.6
- MAPT (microtubule associated protein tau): biochemical pActivity 4.65
- MAPK1 (mitogen-activated protein kinase 1): biochemical pActivity 4.45
- LMNA (lamin A/C): biochemical pActivity 4.9
